microRNA set: Capecitabine
Species: Homo sapiens
Database: miEAA, SM2miR mature

microRNAs (2):
- hsa-miR-125b-5p
- hsa-miR-137-3p
